Gene list: GTPase activity (GO:0003924)
Species: Saccharomyces cerevisiae
Database: YeastEnrichr library GO Molecular Function 2018
Set type: genes annotated to a Gene Ontology molecular function

Genes (77):
- SAR1 (Arf family GTPase SAR1)
- YPT52 (Rab family GTPase YPT52)
- YPT10 (Rab family GTPase YPT10)
- SRP101 (signal recognition particle receptor subunit alpha)
- NUG1 (RNA-binding GTPase NUG1)
- IFM1 (translation initiation factor 2)
- EST3 (telomerase subunit EST3)
- RIA1 (GTPase RIA1)
- RHO1 (Rho family GTPase RHO1)
- RHO4 (Rho family GTPase RHO4)
- RHB1 (putative GTPase RHB1)
- TUF1 (translation elongation factor Tu)
- CDC3 (septin CDC3)
- SNU114 (U5 snRNP GTPase SNU114)
- DDR48 (DNA damage-responsive protein 48)
- SEY1 (dynamin-like GTPase SEY1)
- ARL1 (Arf family GTPase ARL1)
- GEM1 (ERMES complex Ca(2+)-binding regulatory GTPase GEM1)
- YPT1 (Rab family GTPase YPT1)
- MEF1 (Mef1p)
- DNM1 (dynamin-related GTPase DNM1)
- SEC4 (Rab family GTPase SEC4)
- YPT7 (Rab family GTPase YPT7)
- HBS1 (ribosome dissociation factor GTPase HBS1)
- GPA2 (guanine nucleotide-binding protein subunit alpha)
- ARF1 (Arf family GTPase ARF1)
- GTR2 (Gtr2p)
- SHS1 (septin SHS1)
- RHO2 (Rho family GTPase RHO2)
- TEM1 (Ras family GTPase TEM1)
- NOG2 (putative GTPase NOG2)
- CDC12 (septin CDC12)
- MGM1 (dynamin-related GTPase MGM1)
- MEF2 (mitochondrial elongation factor MEF2)
- RAS1 (Ras family GTPase RAS1)
- FUN12 (translation initiation factor eIF5B)
- ARF2 (Arf family GTPase ARF2)
- GPN3 (putative signal sequence-binding GTPase GPN3)
- SUP35 (translation termination factor GTPase eRF3)
- EFT2 (elongation factor 2)
- VPS1 (dynamin-like GTPase VPS1)
- RHO5 (Rho family GTPase RHO5)
- SRP102 (Signal recognition particle receptor subunit beta)
- LSG1 (ribosome biogenesis GTPase LSG1)
- RAS2 (Ras family GTPase RAS2)
- EFT1 (elongation factor 2)
- SPR28 (septin SPR28)
- CDC6 (AAA family ATPase CDC6)
- TEF2 (translation elongation factor EF-1 alpha)
- YPT11 (Rab family GTPase YPT11)
- YPT31 (Rab family GTPase YPT31)
- CDC42 (Rho family GTPase CDC42)
- FZO1 (mitofusin)
- GPA1 (guanine nucleotide-binding protein subunit alpha)
- GUF1 (GTPase GUF1)
- TSR1 (small subunit rRNA maturation protein TSR1)
- BMS1 (GTPase BMS1)
- GSP2 (Ran GTPase GSP2)
- CDC11 (septin CDC11)
- ARF3 (Arf family GTPase ARF3)
- CDC10 (septin CDC10)
- RSR1 (Ras family GTPase RSR1)
- GTR1 (Rag GTPase GTR1)
- GSP1 (Ran GTPase GSP1)
- NPA3 (GTPase NPA3)
- GPN2 (GTPase GPN2)
- MTG1 (putative GTPase MTG1)
- YHR022C (uncharacterized protein)
- YPT6 (Rab family GTPase YPT6)
- MTG2 (putative GTPase MTG2)
- RHO3 (Rho family GTPase RHO3)
- VPS21 (Rab family GTPase VPS21)
- ARL3 (Arf family GTPase ARL3)
- YPT53 (Rab family GTPase YPT53)
- SPR3 (septin SPR3)
- YPT32 (Rab family GTPase YPT32)
- SKI7 (Ski7p)
